GO term: peptidyl-proline hydroxylation
Species: Rattus norvegicus
Database: Gene Ontology annotations
Description: The hydroxylation of peptidyl-proline to form peptidyl-hydroxyproline.
Identifier: GO:0019511
Parent terms: is a protein hydroxylation; is a peptidyl-proline modification
Child terms with annotated genes: peptidyl-proline hydroxylation to 4-hydroxy-L-proline (1)
Aspect: biological process
Evidence codes: IDA direct assay; ISS sequence or structural similarity

Genes annotated directly (1):
- P3h2 (prolyl 3-hydroxylase 2): involved in, IDA PMID:21757687; ISS

Further genes annotated to more specific terms (1):
- Egln2 (egl-9 family hypoxia-inducible factor 2)
